Gene set: ulbp1
Organism: Homo sapiens
Source: Harmonizome dataset GeneRIF Biological Term Annotations
Set type: biological term
Association: gene-biological term associations from literature-supported statements describing functions of genes
Measurement: association by literature curation
UL16 binding protein 1.  (NCBI Entrez Gene Database, 80329)

Genes (7):
ULBP2, IFITM1, RAET1E, ULBP3, KLRK1, TFR2, ULBP1
